NANOGP8 (Nanog homeobox retrogene P8)
Homo sapiens, ChEA3, GTEx co-expression library

Content: the 300 genes whose expression follows the factor's most closely across GTEx samples

Co-expressed genes (300):
ZNF662, USP40, METAP1D, FKTN, GABPB2, MKS1, NPHP3, SMAD5, ELP2, TNRC6A, LRIG2, MTR, GRB2, ZNF491, HGSNAT, RBM28, CDC16, KLHDC1, PREX1, KIF21B, CTTN, TRMT13, ZNF502, ZNF320, SLC2A6,
RMC1, SMO, PCMTD2, ZZZ3, MAP4K2, MON2, CD86, ST8SIA4, ASAP3, TAS2R5, SUN1, GRK6, ZNF528, PPP1R11, PRPF39, CFL1, CDKN2D, FSIP2-AS1, PIK3R5, TSEN2, RWDD3, ZNF599, UBN2, CDC42SE2, ZNF214,
ZMYM1, GOPC, LYN, LAPTM5, ZNF462, ZNF577, UBE2Q2P1, AGTPBP1, FERMT3, BCS1L, FMNL1, IL27RA, SREK1, LILRB4, CD53, NTNG2, TRIM45, AGAP5, RALB, ANGEL2, CARF, BID, ZNF311, VAV1, U2SURP,
ZC3H6, CYRIB, DOCK2, GSTM2, ISG20, QTRT1, TET1, LRFN1, CCNL2, SNX20, ZNF280D, EFHD2, CDK13, IKZF1, MFNG, CHST11, SAMSN1, THEMIS2, GTF2IRD2B, PRR13, RELT, SMARCAD1, LCP2, PIK3CG, IL2RG,
LAT2, STX11, DCAF17, ARRB2, HAVCR2, SORL1, KLHL6, RBM5, DPY19L4, RAC2, CTPS2, PIK3CD, SASH3, NEK9, ZNF337-AS1, GMIP, ZNF32-AS2, ATOSB, LY86, RPS6KA1, ZNF83, ARHGAP45, CYBB, AMT, TAF1,
MIR3667HG, CCNT2, GPR132, UBALD2, GPR65, RAB4B, CORO1A, BATF, ZNF527, ATG2B, GPSM3, PTPRE, TMEM183A, LINC01376, IFI30, PARVG, QSER1, FBXW8, TBXAS1, XPNPEP3, ACAP1, TASL, GATAD1, SRRM1, WAS,
CPLANE1, BASP1, POGZ, PCOLCE-AS1, EVC, GTF2IRD2, POC1B, RIT1, RNPC3, ARHGAP9, LINC00667, SLC7A7, CEACAM21, SNX10, PTPRC, STK17A, PTPN22, BIVM, MYO1G, RILPL2, IL12RB1, UBE2G2, TTC21B, CEP44, RGS19,
METTL17, SUSD1, LINC00528, TRPV1, FBXO3, BTK, ADAM8, CD37, GAS1RR, OSTF1, ARHGAP30, DENND3, TRAF3IP3, PLEK, LITAF, FYB1, BIN2, RHOG, KCNA3, TULP3, METTL3, DYNC2H1, FKBP9, TYROBP, ZNF514,
TNFSF8, ZBED5, TSC1, USB1, ITGB2, NPL, RUBCNL, PCED1B-AS1, HCST, CTSS, PTPN6, PSTPIP1, KCNQ1OT1, CYTIP, CCR5, CCAR1, CD300A, TTC17, CCR1, DCAF8, ITGAX, STK4, CYBA, GNGT2, MORC4,
DM1-AS, ZNF300, ODR4, ALOX5, RASAL3, ZNF618, PPT2, NCF1, ARMCX4, CD300C, ARHGAP26, DOK3, ZNF678, GMFG, OSCAR, CORO7, DENND1C, ZNF471, SENP6, CYTH1, DTWD1, ZNF236, ITGAM, ZKSCAN3, COTL1,
NCKAP1L, CD300LF, SLC25A44, PSMG4, CD33, ZNF101, DPH7, WDR11, PCNX4, ZNF140, ATP6V0D1, ATG3, PDK3, SH3PXD2A, SLC25A21-AS1, IFNAR2, WIPF1, APBB1IP, LONP2, CCDC122, COQ4, JAK3, LAIR1, SKIDA1, SP110,
PGS1, MTA1, THEMIS, GFOD3P, CSF2RA, ANKRD44, CLEC7A, NCF1C, TM6SF1, TGFB1, MFSD8, MTERF2, SKIC3, TBC1D10C, ZMYM6, DENND1A, APOBR, INPP5D, ARHGAP25, VASP, FGD3, MICB, FGR, AOAH, ARID3B
